19225562-TableS2
Homo sapiens, Harmonizome dataset GeneSigDB Published Gene Signatures

Study: PMID:19225562
Link: http://genesigdb.org/genesigdb/signaturedetail.jsp?signatureId=19225562-TableS2
Set type: PubMedID
Association: gene-PubMedID associations by PubMedID of publication reporting gene signature
Measurement: association by data aggregation

Genes (46):
AGTR1, CD59, CDC42BPA, CDKN1C, CHST15, COLEC12, CXCL10, CXCL11, DIO1, EFEMP1, EFHC1, FHL1, FZD7, GSN, HLA-DPA1, IFI27, IFIH1, IFIT1, IGHGP, IGKV1-13, IGKV3-20, IGLL5, ISG15, JCHAIN, KCNMA1,
KRT15, LEF1, LEPR, NR4A2, OAS1, OAS3, OASL, PDZK1, PHACTR2, RNASE4, RSAD2, RTP4, SERPINA6, SERPINI1, SLCO3A1, STAT1, STOM, THBD, TNFSF10, TUBA1A, ZIM2
